GO term: osmosensor activity
Species: Drosophila melanogaster
Database: Gene Ontology annotations
Description: Sensing extracellular osmolarity to initiate a change in cell activity, and spanning the membrane of the cell.
Identifier: GO:0005034
Parent terms: is a transmembrane signaling receptor activity; is a molecular sensor activity
Aspect: molecular function
Evidence codes: IEA electronic annotation; IMP mutant phenotype

Genes annotated directly (1):
- ine (inebriated): enables, IMP PMID:11861562; IEA
